# methotrexate transport

Organism: Sus scrofa
Source: Gene Ontology annotations
Aspect: biological process
Evidence codes: IEA electronic annotation

The directed movement of methotrexate, 4-amino-10-methylformic acid, into, out of or within a cell, or between cells, by means of some agent such as a transporter or pore. Methotrexate is a folic acid analogue and a potent competitive inhibitor of dihydrofolate reductase.

Genes annotated directly (1):
- SLC46A1 (solute carrier family 46 member 1): involved in, IEA

Identifier: GO:0051958
Parent terms: is a dicarboxylic acid transport; is a nitrogen compound transport
